GO term: ganglion development
Species: Mus musculus
Database: Gene Ontology annotations
Description: The process whose specific outcome is the progression of a ganglion over time, from its formation to the mature structure.
Identifier: GO:0061548
Parent terms: is a tissue development; is a animal gross anatomical part developmental process; part of nervous system development
Child terms with annotated genes: sympathetic ganglion development (9); cranial ganglion development (6); ganglion morphogenesis (2); dorsal root ganglion development (6)
Aspect: biological process
Evidence codes: IMP mutant phenotype

Genes annotated directly (3):
- Mllt11 (myeloid/lymphoid or mixed-lineage leukemia; translocated to, 11): acts upstream of or within, IMP (occurs in retina) PMID:36131367
- Tulp3 (TUB like protein 3): acts upstream of or within, IMP (occurs in dorsal root ganglion) PMID:11406614
- Dicer1 (dicer 1, ribonuclease type III): acts upstream of or within, IMP PMID:21098571

Further genes annotated to more specific terms (14):
- Ascl1 (achaete-scute family bHLH transcription factor 1)
- Ctnnb1 (catenin beta 1)
- Fzd3 (frizzled class receptor 3)
- Insm1 (insulinoma-associated 1)
- Nrp1 (neuropilin 1)
- Nrp2 (neuropilin 2)
- Phox2b (paired-like homeobox 2b)
- Pou4f2 (POU domain, class 4, transcription factor 2)
- Sema3a (sema domain, immunoglobulin domain (Ig), short basic domain, secreted, (semaphorin) 3A)
- Sema3f (sema domain, immunoglobulin domain (Ig), short basic domain, secreted, (semaphorin) 3F)
- Six1 (sine oculis-related homeobox 1)
- Six4 (sine oculis-related homeobox 4)
- Tubb3 (tubulin, beta 3 class III)
- Unc5c (unc-5 netrin receptor C)
